MP:0001622 abnormal vasculogenesis
Mus musculus, Enrichr library MGI Mammalian Phenotype 2017

Set type: genes associated with a phenotype

Genes (43):
Hdac7, Abi1, Shh, Capns1, Ep300, Plpp3, Fbxw7, Ramp2, Krt1, Tdg, Cdh5, Raf1, Enpp2, Crebbp, Rxra, Ccm2, Ovol2, Pdcd10, Hsd17b7, Smad5, Cd44, Tra2b, Pnpla6, Unc5b, Paxip1,
Dock1, Hhex, Myl7, Cxcr4, Agtr2, Myc, Pbx1, Qki, Notch1, Pofut1, Pdpk1, Rapgef2, Tgfbr3, Mb, Plcg1, Fes, Stk11, Rad23b
